minus-end-directed microtubule motor activity
Danio rerio, Gene Ontology annotations

A motor activity that generates movement along a microtubule toward the minus end, driven by ATP hydrolysis.

Identifier: GO:0008569
Synonyms: ATP-dependent microtubule motor activity, minus-end-directed; ATP-dependent minus-end-directed microtubule motor activity; microtubule motor activity, minus-end-directed; minus-end-directed ATP-dependent microtubule motor activity
Parent terms: is a microtubule motor activity
Aspect: molecular function
Evidence codes: IBA biological aspect of ancestor; IEA electronic annotation

Genes annotated directly (2):
- dnah1 (dynein, axonemal, heavy chain 1): enables, IEA; IBA
- dnah10 (dynein axonemal heavy chain 10): enables, IEA; IBA

Genes annotated directly: enables, IEA (12):
- dnah12 (dynein, axonemal, heavy chain 12)
- dnah2 (dynein, axonemal, heavy chain 2)
- dnah3 (dynein axonemal heavy chain 3)
- dnah5 (dynein, axonemal, heavy chain 5)
- dnah5l (dynein, axonemal, heavy chain 5 like)
- dnah6 (dynein, axonemal, heavy chain 6)
- dnah7 (dynein, axonemal, heavy chain 7)
- dnah9 (dynein, axonemal, heavy chain 9)
- dnah9l (dynein, axonemal, heavy polypeptide 9 like)
- dnhd1 (dynein heavy chain domain 1)
- dync2h1 (dynein cytoplasmic 2 heavy chain 1)
- si:dkey-233k19.3 (si:dkey-233k19.3)
